Relations of Homo sapiens SP7 in MSigDB transcription factor motif sets, through Pathway Commons

SP7 has its expression controlled by ETS2; GATA1; GATA2; GTF2A1; GTF2A2; HMGA1; HNF4A; HOXA4; ITGAL; MAZ; MEF2A; NF1; OR5I1; PAX2; PAX4; PAX6; PITX2; RREB1; SPZ1; SRF; TLX2; VDR; VSX1; ZEB1.